microRNA set: mastication (GO:0071626)
Species: Homo sapiens
Database: miEAA, GO Annotations indirect mature

microRNAs (4):
hsa-miR-155-5p hsa-miR-9-3p hsa-miR-335-5p hsa-let-7i-5p
